Organism: Caenorhabditis elegans
Source: WormEnrichr library GO Biological Process AutoRIF
Set type: genes linked to the term through PubMed papers that mention both

Genes (12):
asp-6 chhy-1 dao-5 drh-3 ego-1 eral-1 gld-1 gna-2 lin-14 pdi-2 skn-1 Y75B12B.1

Gene list: ribosome assembly (GO:0042255)
